Epithelial cell, Esophagus, Esophageal Cancer
Homo sapiens, CellMarker 2.0

Cell Ontology: CL:0000066
Papers: UBCH5 Family Members Differentially Impact Stabilization of Mutant p53 via RNF128 Iso1 During Barrett's Progression to Esophageal Adenocarcinoma. Cellular and molecular gastroenterology and hepatology 2021 (PMID 34416429)
Tissue: Esophagus
Condition: Esophageal Cancer

Marker genes (3):
- EPCAM (epithelial cell adhesion molecule): experiment (PMID 34416429)
- CDH1 (cadherin 1): experiment (PMID 34416429)
- TFF3 (trefoil factor 3): experiment (PMID 34416429)
